Compounds and their targets, Probes & Drugs
Organism: Homo sapiens
Each line gives the genes, then the name.

MAOA (biochemical pActivity 7.12) -> PD178357
MAOA (biochemical pActivity 7.16); MAOB (biochemical pActivity 5.8) -> PD187288
MAOA (biochemical pActivity 7.22) -> BW-616U
MAOA (biochemical pActivity 7.25) -> Acetylisatin
MAOA (biochemical pActivity 7.26); MAOB (biochemical pActivity 4.24) -> PD186930
MAOA (biochemical pActivity 7.29) -> RHAMNOCITRIN
MAOA (biochemical pActivity 7.3); MAOB (biochemical pActivity 6.88) -> PD227737
MAOA (biochemical pActivity 7.3); MAOB (biochemical pActivity 7.7) -> PD217372
MAOA (biochemical pActivity 7.38); MAOB (biochemical pActivity 7.38) -> parafluoro-selegiline
MAOA (biochemical pActivity 7.4); MAOB (biochemical pActivity 5.25) -> PD182270
MAOA (biochemical pActivity 7.4); MAOB (biochemical pActivity 6.48) -> PD183216
MAOA (biochemical pActivity 7.46) -> PD128640
MAOA (biochemical pActivity 7.48; cellular pActivity 8.37); MAOB (cellular pActivity 6.65) -> PD082145
MAOA (biochemical pActivity 7.52); MAOB (biochemical pActivity 4.85) -> PD178360
MAOA (biochemical pActivity 7.62) -> PD186778
MAOA (biochemical pActivity 7.68); MAOB (biochemical pActivity 7.68) -> FURALINE
MAOA (biochemical pActivity 7.69; cellular pActivity 4.31); MAOB (biochemical pActivity 7.04; cellular pActivity 6.94) -> PD179735
MAOA (biochemical pActivity 8.0) -> BW-1370U87
MAOA (biochemical pActivity 8.0); MAOB (biochemical pActivity 8.92) -> PD236344
MAOA (biochemical pActivity 8.06) -> PD178900
MAOA (biochemical pActivity 8.1); MAOB (biochemical pActivity 5.83) -> MAO-A/5-HT2AR-IN-1
MAOA (biochemical pActivity 8.27); MAOB (biochemical pActivity 7.7) -> PD187100
MAOA (biochemical pActivity 8.4); MAOB (biochemical pActivity 7.7) -> PD128639
MAOA (biochemical pActivity 8.43); MAOB (biochemical pActivity 4.07) -> PD179816
MAOA (biochemical pActivity 8.6); MAOB (biochemical pActivity 6.66) -> (R/R)BEFLOXATONE
MAOA (biochemical pActivity 8.68) -> PD178870
MAOA (biochemical pActivity 8.89) -> PD181277
MAOA (cellular pActivity 4.07); MAOB (cellular pActivity 6.72) -> Maackiain
MAOA (cellular pActivity 4.29) -> PD220136
MAOA (cellular pActivity 4.33) -> PD216792
MAOA (cellular pActivity 4.4) -> PD127722
MAOA (cellular pActivity 4.47); MAOB (cellular pActivity 6.69) -> MAO-B-IN-5
MAOA (cellular pActivity 4.55); MAOB (cellular pActivity 4.04) -> xanthanol
MAOA (cellular pActivity 4.57); MAOB (cellular pActivity 7.68) ->  C3
MAOA (cellular pActivity 4.71); MAOB (cellular pActivity 6.15) -> PD180649
MAOA (cellular pActivity 4.73); MAOB (cellular pActivity 7.08) -> PD216892
MAOA (cellular pActivity 4.8) -> PD185224
MAOA (cellular pActivity 4.8); MAOB (cellular pActivity 6.05) -> PD186902
MAOA (cellular pActivity 4.8); MAOB (cellular pActivity 6.3) -> PD181328
MAOA (cellular pActivity 4.82); MAOB (cellular pActivity 6.19) -> PD217899
